Organism: Mus musculus
Source: CellMarker 2.0
Tissue: Bone marrow
Condition: Sarcoma

Marker genes (1):
- Cx3cr1 (C-X3-C motif chemokine receptor 1): experiment (PMID 33335088)

Cell type: Anti-inflammatory macrophage, Bone marrow, Sarcoma
Papers: Single cell analysis reveals distinct immune landscapes in transplant and primary sarcomas that determine response or resistance to immunotherapy. Nature communications 2020 (PMID 33335088)
